# TCF15 (transcription factor 15)

Organism: Homo sapiens
Source: ChEA3 tissue library, muscle
Content: genes co-expressed with the factor in samples of this tissue

Co-expressed genes (300):
GPIHBP1, TMEM143, CA4, SCN1B, ZNF784, DMTN, MACROD1, FXYD1, S100A1, ARX, COX6A2, KANK3, PPM1J, LBX1, ENDOG, SCN4B, ACADS, COX4I2, ECH1, GAMT, FOXO4, CLYBL, MRPS24, MDH2, CACNG6,
ASB10, GOT2, LDHD, FAM50B, LRRC20, SOX18, LRRC14B, CPTP, DYNLL2, NUDT8, ASB12, CRAT, RSAD1, ADSS1, SH2B2, IMPA2, SIRT3, PLPP7, USF2, MFNG, MAF1, CNKSR1, ACHE, DBNDD2, PPP1R1A,
RILP, LMO1, GPT, NOL3, DEXI, COQ9, SLC25A11, QDPR, UBAC1, NDUFS2, AVPR2, ATP5F1D, WDR62, CHCHD10, CTDNEP1, KCNA7, STBD1, HIGD1B, ST3GAL3, NDUFV1, HADH, HOXC9, SAMM50, FASTK, SHISA4,
FHOD1, BAG1, SMDT1, TBX1, DVL1, SH2D3C, RPP25L, HOXC10, MAOB, C6orf136, ACADVL, PHYH, ARHGEF15, CLEC14A, NDUFB10, PROB1, DUSP26, CD300LG, MRPL38, TMEM52, PLAAT1, TMOD4, TRIM50, FBP2, EEF1A2,
CACNG1, SYPL2, MAP2K7, MAP3K10, CCDC28B, COQ10A, NLRX1, UCKL1, ECSIT, KLHL38, CYC1, ESRRA, GIMAP7, STK25, ANK1, AIMP2, RTN2, PRSS56, MYOZ3, PGAM2, CBX7, PDK2, ORAI1, SEMA6C, ARAF,
PEX5, DUSP29, DYRK1B, HDAC11, D2HGDH, NDUFS3, NEURL1, MYADML2, DENND4B, CFAP46, ATG4D, SNRNP25, FITM1, MAP6D1, ZNF524, LSM10, FHL3, PTP4A3, IPO13, TRIM7, TMEM11, ESAM, SBK1, CCDC69, GTPBP6,
NKAIN1, TMEM38A, DHPS, CARNS1, TAFAZZIN, PDE4A, TLE2, PERM1, RNF10, IDH2, ILRUN, TCAP, FAM220A, PANK4, COX5A, ST6GALNAC2, CHRNA10, UQCRFS1, MECR, KBTBD13, PTGES3L, CKMT2, RP11-64B16.2, ZNF865, CMBL,
GIMAP1, NMNAT3, KCNJ12, CIROZ, DNAJB6, RPL3L, C19orf47, PTGES2, MESP1, PGP, BTBD6, SLC24A3, DUSP13B, UBL4A, FBXW4, COQ3, KCNS3, TCEA3, MRPL34, STAC3, PEBP4, MAPK12, TECR, ZNF358, TACO1,
ALKBH7, CUTC, TM6SF1, SLC29A2, CBFA2T3, ATPAF1, SDR39U1, RGMA, ZNF853, CUEDC1, NATD1, ZNF672, PACSIN3, ACO2, AAMDC, ANKRD23, TMEM201, NTF4, ASB16, MAMSTR, TUBA8, SLC37A4, TEF, PTGDR2, MOB2,
ACAD8, HSPA12B, COQ6, UBE2D4, KCNT1, SDHA, HCCS, FAM78B, VPS4A, ALDH5A1, NDUFS8, RPUSD4, HJV, MYLK2, ENSA, GIMAP6, NPEPL1, TNNC2, DHRS7C, HYAL1, C11orf71, MYPOP, PHKG1, CDNF, DECR2,
AKAP1, GSTM4, RXRA, CHCHD3, MRPL16, C3orf18, NGRN, GOT1, LIN7B, MTARC2, MRPL2, USP2, DNASE1L1, CAMK2B, ZNF76, KEAP1, CACNB1, KLHDC3, RASD2, EIF2B5, OSBPL1A, BCKDHA, TRIM54, CKM, CARM1,
PPP1R3F, IDH3B, SGCA, HAGH, SNAI3, RNF157, ECHS1, SMTNL2, HIF1AN, SLC2A4RG, GMPR, PRICKLE3, TMIE, AURKAIP1, TBC1D17, ACOT2, CIMIP2B, SEMA4D, HEXIM2, SPSB3, SRRD, PGM1, IMMT, DCAF11, NDUFB11
